Organism: Homo sapiens
Source: Enrichr library BioPlex 2017
Set type: proteins that physically interact with the named protein or belong to its complex
Resource: http://bioplex.hms.harvard.edu/

Genes (13):
AAMP, AARSD1, BAG4, HAO2, HSPA8, KLHL2, METTL6, MLF1, RAPGEF5, SERPINB13, SPATA1, STAMBPL1, TSC22D4

Gene set: WNK1
